Organism: Homo sapiens
Source: miEAA, NPInter mature

microRNAs (137):
- hsa-miR-1-3p
- hsa-miR-101-3p
- hsa-miR-105-3p
- hsa-miR-106a-3p
- hsa-miR-106b-3p
- hsa-miR-1183
- hsa-miR-1202
- hsa-miR-1208
- hsa-miR-122-3p
- hsa-miR-1226-3p
- hsa-miR-1245a
- hsa-miR-1246
- hsa-miR-126-3p
- hsa-miR-1269a
- hsa-miR-127-3p
- hsa-miR-1288-3p
- hsa-miR-129-2-3p
- hsa-miR-1290
- hsa-miR-1294
- hsa-miR-1298-5p
- hsa-miR-1303
- hsa-miR-1324
- hsa-miR-139-3p
- hsa-miR-142-3p
- hsa-miR-144-3p
- hsa-miR-148a-3p
- hsa-miR-153-3p
- hsa-miR-155-3p
- hsa-miR-16-2-3p
- hsa-miR-17-3p
- hsa-miR-1825
- hsa-miR-186-3p
- hsa-miR-187-3p
- hsa-miR-196a-3p
- hsa-miR-19a-3p
- hsa-miR-19b-2-5p
- hsa-miR-202-3p
- hsa-miR-205-3p
- hsa-miR-2054
- hsa-miR-206
- hsa-miR-208a-3p
- hsa-miR-208b-3p
- hsa-miR-20a-3p
- hsa-miR-20b-3p
- hsa-miR-216a-3p
- hsa-miR-221-3p
- hsa-miR-222-3p
- hsa-miR-223-3p
- hsa-miR-26a-1-3p
- hsa-miR-26a-2-3p
- hsa-miR-27a-3p
- hsa-miR-27b-3p
- hsa-miR-28-3p
- hsa-miR-297
- hsa-miR-300
- hsa-miR-302b-3p
- hsa-miR-302c-3p
- hsa-miR-302d-3p
- hsa-miR-30c-1-3p
- hsa-miR-30c-2-3p
- hsa-miR-31-3p
- hsa-miR-3134
- hsa-miR-3143
- hsa-miR-3144-3p
- hsa-miR-3149
- hsa-miR-3167
- hsa-miR-3171
- hsa-miR-3173-3p
- hsa-miR-3174
- hsa-miR-3194-5p
- hsa-miR-323a-3p
- hsa-miR-335-3p
- hsa-miR-338-3p
- hsa-miR-371a-3p
- hsa-miR-373-3p
- hsa-miR-374a-3p
- hsa-miR-374b-3p
- hsa-miR-376c-3p
- hsa-miR-380-3p
- hsa-miR-381-3p
- hsa-miR-410-3p
- hsa-miR-412-3p
- hsa-miR-4252
- hsa-miR-4266
- hsa-miR-4268
- hsa-miR-4279
- hsa-miR-4280
- hsa-miR-4282
- hsa-miR-4297
- hsa-miR-4328
- hsa-miR-4458
- hsa-miR-448
- hsa-miR-4500
- hsa-miR-450a-5p
- hsa-miR-452-3p
- hsa-miR-466
- hsa-miR-485-3p
- hsa-miR-488-3p
- hsa-miR-490-3p
- hsa-miR-493-3p
- hsa-miR-499a-3p
- hsa-miR-509-3-5p
- hsa-miR-509-3p
- hsa-miR-519d-3p
- hsa-miR-520d-3p
- hsa-miR-524-3p
- hsa-miR-526b-3p
- hsa-miR-543
- hsa-miR-548c-3p
- hsa-miR-548n
- hsa-miR-548t-5p
- hsa-miR-548v
- hsa-miR-549a-3p
- hsa-miR-551b-3p
- hsa-miR-561-3p
- hsa-miR-576-3p
- hsa-miR-579-3p
- hsa-miR-582-3p
- hsa-miR-587
- hsa-miR-600
- hsa-miR-613
- hsa-miR-616-3p
- hsa-miR-622
- hsa-miR-641
- hsa-miR-655-3p
- hsa-miR-656-3p
- hsa-miR-664a-3p
- hsa-miR-675-3p
- hsa-miR-759
- hsa-miR-767-3p
- hsa-miR-770-5p
- hsa-miR-876-3p
- hsa-miR-877-3p
- hsa-miR-891b
- hsa-miR-93-3p
- hsa-miR-942-5p
- hsa-miR-98-5p

microRNA set: FNDC3A
